cargo receptor activity
Macaca mulatta, Gene Ontology annotations

Binding specifically to a substance (cargo) to deliver it to a transport vesicle. Cargo receptors span membranes (for instance the plasma membrane or the endoplasmic reticulum membrane), binding simultaneously to cargo molecules and coat adaptors, to efficiently recruit the cargo molecules to nascent vesicles.

Identifier: GO:0038024
Parent terms: is a molecular_function
Child terms with annotated genes: transferrin receptor activity (2); scavenger receptor activity (26); alpha-2 macroglobulin receptor activity (1); apolipoprotein receptor activity (2); lipoprotein particle receptor activity (21); folic acid receptor activity (2); ferritin receptor activity (1); COPII receptor activity (2)
Aspect: molecular function
Evidence codes: IBA biological aspect of ancestor; IEA electronic annotation

Genes annotated directly (1):
- DAB2 (DAB adaptor protein 2): enables, IBA; IEA

Genes annotated directly: enables, IBA (9):
- A0A5F7ZVD9
- AMN (amnion associated transmembrane protein)
- CNIH1 (cornichon family AMPA receptor auxiliary protein 1)
- CNIH2 (cornichon family AMPA receptor auxiliary protein 2)
- CNIH3 (cornichon family AMPA receptor auxiliary protein 3)
- CNIH4 (cornichon family AMPA receptor auxiliary protein 4)
- ILRUN (inflammation and lipid regulator with UBA-like and NBR1-like domains)
- NBR1 (NBR1 autophagy cargo receptor)
- RER1 (retention in endoplasmic reticulum sorting receptor 1)

Genes annotated directly: enables, IEA (20):
- SCARB2 (scavenger receptor class B member 2)
- MSR1 (macrophage scavenger receptor 1)
- LYVE1 (lymphatic vessel endothelial hyaluronan receptor 1)
- CD44 (CD44 molecule)
- CD36 (CD36 molecule)
- LRP2 (LDL receptor related protein 2)
- VLDLR (very low density lipoprotein receptor)
- SURF4 (surfeit 4)
- SORL1 (sortilin related receptor 1)
- TM9SF4 (transmembrane 9 superfamily member 4)
- MIA3 (MIA SH3 domain ER export factor 3)
- SORT1 (sortilin 1)
- MRC1 (mannose receptor C-type 1)
- M6PR (mannose-6-phosphate receptor, cation dependent)
- LRP1 (LDL receptor related protein 1)
- CUBN (cubilin)
- LMAN1 (lectin, mannose binding 1)
- STAB2 (stabilin 2)
- HMMR (hyaluronan mediated motility receptor)
- IGF2R (insulin like growth factor 2 receptor)

Further genes annotated to more specific terms (43):
- CD6 (CD6 molecule)
- LDLR (low density lipoprotein receptor)
- APOBR (apolipoprotein B receptor)
- FOLR2 (folate receptor beta)
- TFRC (transferrin receptor)
- LRP8 (LDL receptor related protein 8)
- TFR2 (transferrin receptor 2)
- CD163 (CD163 molecule)
- ACKR4 (atypical chemokine receptor 4)
- LRP4 (LDL receptor related protein 4)
- CD163L1 (CD163 molecule like 1)
- CXCL16 (C-X-C motif chemokine ligand 16)
- CORIN (corin, serine peptidase)
- SCARA5 (scavenger receptor class A member 5)
- LDLRAD3 (low density lipoprotein receptor class A domain containing 3)
- FOLR1 (folate receptor alpha)
- SCARB1 (scavenger receptor class B member 1)
- MEGF10 (multiple EGF like domains 10)
- LRP3 (LDL receptor related protein 3)
- PRG4 (proteoglycan 4)
- SSC5D (scavenger receptor cysteine rich family member with 5 domains)
- MARCO (macrophage receptor with collagenous structure)
- CD320 (CD320 molecule)
- LRP10 (LDL receptor related protein 10)
- ENPP2 (ectonucleotide pyrophosphatase/phosphodiesterase 2)
- ENPP1 (ectonucleotide pyrophosphatase/phosphodiesterase 1)
- ABCA1 (ATP binding cassette subfamily A member 1)
- LRP12 (LDL receptor related protein 12)
- SCARF2 (scavenger receptor class F member 2)
- ENDOU (endonuclease, poly(U) specific)
- ACKR3 (atypical chemokine receptor 3)
- SCARF1 (scavenger receptor class F member 1)
- OLR1 (oxidized low density lipoprotein receptor 1)
- SSC4D (scavenger receptor cysteine rich family member with 4 domains)
- TEX261 (testis expressed 261)
- ABCA7 (ATP binding cassette subfamily A member 7)
- MEGF6 (multiple EGF like domains 6)
- STAB1 (stabilin 1)
- ILDR1 (immunoglobulin like domain containing receptor 1)
- COLEC12 (collectin subfamily member 12)
- LRP1B (LDL receptor related protein 1B)
- MEGF11 (multiple EGF like domains 11)
- LRP6 (LDL receptor related protein 6)
